Organism: Gallus gallus
Source: miEAA, miRBase Seed family mature

microRNAs (1):
gga-miR-6679-5p

microRNA set: GGAAGAU
